microRNA set: negative regulation of cell migration involved in sprouting angiogenesis (GO:0090051)
Species: Mus musculus
Database: miEAA, GO Annotations indirect mature

microRNAs (34):
mmu-miR-144-3p, mmu-miR-1a-3p, mmu-miR-206-3p, mmu-miR-130a-3p, mmu-miR-34c-5p, mmu-let-7e-5p, mmu-miR-2861, mmu-miR-145a-5p, mmu-miR-126a-3p, mmu-miR-19b-3p, mmu-miR-146b-5p, mmu-miR-133a-3p, mmu-miR-7a-5p, mmu-miR-301b-3p, mmu-miR-34a-3p, mmu-miR-139-5p, mmu-miR-15a-5p, mmu-miR-155-5p, mmu-miR-10a-5p, mmu-miR-721, mmu-miR-124-3p, mmu-miR-21a-5p, mmu-miR-34a-5p, mmu-miR-146a-3p, mmu-miR-130b-3p,
mmu-miR-7b-5p, mmu-miR-190a-5p, mmu-miR-374b-5p, mmu-miR-380-3p, mmu-miR-146a-5p, mmu-miR-10b-5p, mmu-miR-223-3p, mmu-let-7b-5p, mmu-miR-31-5p
